SW620
Homo sapiens, Harmonizome dataset DepMap CRISPR Gene Dependency

Link: https://depmap.org/portal/cell_line/ACH-000651
Set type: cell line
Association: gene-cell line associations by sensitivity of cell line to gene knockdown
Measurement: relative cell proliferation

Genes (262):
PKD1L1, ADCY1, ZNF23, PHAF1, AGRP, PARD6A, SMPD3, WWP2, PSMB10, MTSS2, EBPL, FCSK, KLF12, KRT84, CMTM2, NRN1L, POU6F1, ABCA13, HSF4, MATCAP1, SLC12A4, MLKL, IGFBP3, CES3, LCAT,
GANC, CHST6, CDH11, TLE3, RNF113B, ZNF821, TSPAN11, C16orf46, DZIP1, RRAD, GPC3, TMPRSS13, DDX19B, PODN, CALCOCO1, COL4A2, TCF7L2, KRT74, PDP2, STAT2, SP7, NF2, CMTM1, TPPP3, SLC9A5,
ZNF385A, CCDC25, EXOC3L1, CES4A, SPARCL1, SLC7A6, TMPRSS12, CKLF, MYCBP, ACOD1, ST8SIA1, ATP2A1, NFATC3, DNAJB8, TRMT10A, PCDHB4, VDR, CDCP2, SHISA5, ENKD1, TSNAXIP1, KRT78, TNS3, SCN8A, KRT86,
ARHGEF40, OXGR1, SH3RF2, FHOD1, ARSI, MARCO, PROZ, FARP1, NDUFAF6, TK2, SNTB2, TMEM31, KRTAP12-4, IL21R, GRTP1, ILDR2, PCED1B, CA7, CTNNB1, MPPE1, RRBP1, DEPP1, DUSP29, SMUG1, ASCL2,
AP3S1, PNMA8A, SLC18A2, DPEP2, DUS2, PCDHGA4, FBXL8, CTRB2, BMAL2, ADAMTS14, MX2, FIGNL1, SMAGP, LAP3, ADPRHL1, CCDC51, TNP2, RANBP10, TMEM59L, GTPBP10, GGT6, NME6, AVP, GOT1, TDG,
ELL3, CACNG5, SUOX, PDPR, PRSS50, FH, APBA2, FAS, RAF1, OR9A2, PHC1, PIP, MYO10, COX14, SERPINH1, CLN5, HPS1, LAMA3, HYDIN, ZBTB39, PRR30, PDXDC1, ABCC9, SEPTIN8, C1QTNF3,
CDH3, C16orf86, ACVR1B, THBD, FHL2, BPIFB3, NMNAT3, RBP3, SLC25A51, PROX1, RSPH3, NIPAL3, ZNF322, CLVS1, FLNB, GLUL, MAP1LC3A, IL27, TRIM55, OLIG3, KRT85, SULT1A1, PPP1R1A, ALDH18A1, PLA2G4E,
BCO1, KRT73, FKBP8, ANTXRL, SLC5A1, DNAAF9, PLEKHG4, ATP11A, TMEM8B, SLC1A5, ZNF646, H1-7, OR10C1, XAF1, RHO, CUL7, IGFBP1, CHST4, GAS6, CLYBL, DGAT2L6, CES2, SGPL1, NR4A1, PDZK1,
COX19, ATF1, NUBPL, GPR142, MAF, JSRP1, LYRM7, PSME2, CTRB1, ATP1B3, GPATCH1, SLC20A1, WFDC12, TTC22, MTFMT, NPFF, MMRN2, YBEY, SLC22A14, HOXC12, MAT1A, OLFML3, SLC38A4, PROB1, COQ7,
RIOK3, CARS2, ZNF775, KLHDC8B, DUSP13B, IGFL2, CRYBA4, BCL9L, PLPP3, PSMB11, POMGNT2, LIMA1, ABHD12B, BOLA3, MMP14, OSM, FIS1, PMEL, KRT79, ABCC10, SEZ6L2, NALF1, VSTM2L, CYB5R5, FASTKD4,
MAP1A, TAMALIN, SURF1, RAB42, UQCR10, KCNA10, OAS1, XKRX, SLC16A12, COL13A1, SPOCK1, SPACA7
